# ZNF10 (zinc finger protein 10)

Organism: Homo sapiens
Source: ChEA3 tissue library, breast
Content: genes co-expressed with the factor in samples of this tissue

Co-expressed genes (300):
ZNF224, RNF103, ZNF211, RP11-75L1.2, RBBP6, VPS54, RP11-779O18.2, TRAV36DV7, RPL23AP15, GUSBP2, ENTPD1, LCK, KBTBD8, IRF4, HSPA13, ZNF736P1Y, RPL21P123, GPR155, AC020550.7, OR5D2P, CCDC141, NDUFA5P7, TAS2R40, XXBAC-BPG181M17.5, RP11-484D4.3,
MTCO1P30, RP11-157K17.5, RPS12P28, RP11-326C3.4, IGLVV-58, AC002543.2, GPR150, AC002486.2, CEP57L1P1, LYPLA1P3, CAPN7, PRDX2P4, OR10V3P, RPS15AP18, OR10Z1, TAPBPL, AC000077.2, STXBP2, NIFKP6, RP11-325E14.2, VAMP1, NPM1P33, SEPTIN12, FCRL6, RPS16P8,
WI2-89927D4.1, TXK, AC068522.4, SEMG2, RP11-405A12.1, BIRC8, RP11-259F16.3, RPL5P22, NPM1P45, PIGUP1, MTCO3P1, RPL18AP15, AC141586.5, PLPP6, GRIK5, IQCB2P, CEP85L, RLIMP1, SARAF, RP11-462D18.2, OR5BN2P, RPS26P13, RP11-232L2.1, UBA52P6, RPL23AP61,
NPM1P18, NPM1P48, ACTRT3, RP11-106D4.3, NPM1P31, SCHIP1, TRGV10, TRAV6, NPM1P34, RP11-65J3.6, TRBV14, IGHVII-44-3, ZNF101P2, RP11-574K11.31, GLIPR1L1, HSFY2, RPL23P10, GPR171, AL590763.5, RP11-286H14.4, CTD-2140B24.4, RP11-85G20.1, BORCS6, HNRNPA1P3, CTD-2285G11.1,
RPS26P8, CCDC146, XPO6, RP3-405J10.5, RP11-696N14.3, MDGA2, NPM1P35, SLC35D2, NPM1P12, TRBV18, ATP6V0E1P1, RBBP5, RP11-428G5.7, IL4I1, MTCO1P48, ANKRD42, DNAJC28, RPS14P8, AC004692.5, CDKN2AIP, ASB4, RPL3L, RP1-199J3.5, RP13-16H11.9, TWF1P1,
ING5, LCN10, NPM1P46, MTND5P14, GCNA, RPL21P71, VN2R3P, PLA1A, RGN, RPS4XP20, CCDC24, NOP56P3, SUCLG2P4, NPM1P52, VAMP4, GSTA3, SERPINB10, IGHV3OR16-9, GRM7, RPL23P2, GMFG, VN2R19P, RP11-244H3.4, ANKRD34A, PDILT,
PCDHB11, RP11-271C24.3, ZNF561, RP11-778D9.4, SIRT1, GOLGA5P1, RP11-81M19.1, ZNF266, RP11-313M3.1, RP11-321E2.9, SLAIN2, CLK1, NEUROD6, OR10AE1P, NPM1P25, LRRC43, RP11-104C4.6, TRUB2, FITM1, CLEC2D, FAR2P1, ANKRD53, STPG2, NPM1P6, POLRMTP1,
NPM1P9, TRBV2, RP3-347M6.2, RP11-9J18.1, NPM1P24, NPM1P22, RPL18AP14, DEF6, CYP2F2P, CTH, IGLV1-36, HLA-DMB, NPM1P49, TULP2, ELOBP2, XPO6P1, RP11-262D11.2, ZNF84, ACTG1P17, KLF4P1, FBXW7, TNFRSF18, ZNF701, ENTPD8, TCP1P1,
PCDHB19P, TSPY5P, ATP6V0B, ZNF602P, ZNF767P, KCTD6, RP11-624J6.2, CALM1P2, CTD-2122P11.1, RP1-303A1.1, ZNF75D, CFAP184, PCF11, RP11-382N13.3, POLI, CTD-2161E19.1, RP11-193H5.8, PTGR2, CD28, NPM1P19, MARK2P8, MUCL3, TTC14, HSPH1, CTD-2184D3.1,
RP11-115L11.1, RP11-621K7.1, IGFL2, CCNT2, RP11-119F7.3, YWHAZP4, HSPD1P6, NPM1P23, BTG1, DDX39B, DPP10, INPP5B, RP1-232L24.4, RP11-353H3.1, IL2, ZNF831, CCDC14, ZNF528, B3GNT2, NPM1P21, RNF214, ZNF417, USPL1, PABPC1P6, SMIM35,
JMJD6, TPM3P8, AHSA2P, SLC15A2, PCGF3, AC006386.1, AC012005.1, CD69, NEU1, AGO4, ZNF594, ARSF, NPM1P11, RP11-330L19.1, RP11-267J23.4, DSCR4, ZNF875, AOC2, SLC25A5P2, PTP4A2P1, ZNF736, CDRT4, NXF1, RPL23AP70, TRAF5,
MAEL, ZNF208, RP11-188I24.1, BBS12, PIAS1, MISFA, KLHL28, SLC37A3, ZNF83, NPIPB11, AC009963.6, PRPF39, AC025750.5, TIA1, IKZF3, RP11-321E2.7, RPS15AP11, DUXAP7, LA16C-306E5.1, PSD4, PLRG1, RGS1, ZNF749, HSPA1A, RP11-23J18.1
